Organism: Homo sapiens
Source: Harmonizome dataset GO Biological Process Annotations 2025
Set type: biological process
Association: gene-biological process associations from curated gene annotations
Measurement: association by literature curation

Genes (75):
TGFBR2 CLPB PIR LIF GPR183 CD4 IL33R IL31RA OSTM1 PPARG CSF2 MYH9 THOC5 TYROBP SBNO2 DCSTAMP TREM2 GATA3 BATF2 BATF3 MAPK14 CSF3 SIRT1 PRTN3 BMP2
LGALS9 CEBPE NPM1 BMP4 SPI1 CFLAR ARID3C SRP54 GAB2 UCP2 CCR7 CAMK4 CEBPA IL4 DHRS2 SLC4A2 EFNA2 TNFSF11 FOXP1 BATF GLO1 MMP9 CDC42 MT1G RUNX1
PDE2A FARP2 CSF1 F2RL1 KIT OSCAR CASP8 IL15 TNFRSF11A PDE1B IFI16 PARP1 CSF1R CBFA2T3 EPHA2 IFNG CCL19 SNX10 IL33 SOCS1 VEGFA IGSF23 CLSTN1 HLA-DRB1 UBD

Set: myeloid leukocyte differentiation
The process in which a relatively unspecialized myeloid precursor cell acquires the specialized features of any cell of the myeloid leukocyte lineage. (Gene Ontology, GO_0002573)
Link: http://amigo.geneontology.org/amigo/term/GO:0002573
